Pathway: Neurotransmitter receptors and postsynaptic signal transmission
Species: Rattus norvegicus
Database: Reactome, Enrichment Map gene sets
Identifier: 10184249
Note: members projected from human orthologs

Genes (139):
Actn2 Adcy1 Adcy2 Adcy3 Adcy4 Adcy5 Adcy6 Adcy7 Adcy8 Adcy9 Akap5 Ap2a1 Ap2a2 Ap2b1 Ap2m1 Ap2s1 Arhgef9 Cacng2 Cacng3 Cacng4 Cacng8 Calm3 Camk1 Camk2a Camk2b
Camk2d Camk2g Camk4 Camkk1 Camkk2 Chrna1 Chrna2 Chrna3 Chrna4 Chrna5 Chrna6 Chrna7 Chrna9 Chrnb2 Chrnb3 Chrnb4 Chrnd Chrne Chrng Dlg1 Dlg2 Dlg3 Dlg4 Epb41l1 Gabbr1
Gabbr2 Gabra1 Gabra2 Gabra3 Gabra4 Gabra5 Gabra6 Gabrb1 Gabrb2 Gabrb3 Gabrg2 Gabrg3 Gabrq Gabrr1 Gabrr2 Gabrr3 Glra1 Glra2 Glra3 Glrb Gnai1 Gnai2 Gnai3 Gnal Gnat3
Gnb1 Gnb2 Gnb3 Gnb4 Gnb5 Gng10-ps1 Gng11 Gng12 Gng3 Gng4 Gng5 Gng7 Gng8 Gngt1 Gria1 Gria2 Gria3 Gria4 Grik1 Grik2 Grik3 Grik4 Grik5 Grin1 Grin2a
Grin2b Grin2c Grin2d Grin3a Grip1 Grip2 Htr3a Htr3b Kcnj10 Kcnj12 Kcnj15 Kcnj16 Kcnj2 Kcnj3 Kcnj4 Kcnj5 Kcnj6 Kcnj9 Lrrc7 Mdm2 Myo6 Ncald Nefl Nsf Pick1
Prkaca Prkacb Prkar1a Prkar1b Prkar2a Prkar2b Prkca Prkcb Prkcg Rps6ka1 Rps6ka2 Rps6ka3 Rps6ka6 Tspan7
